Gene list: GOBP_STEROID_BIOSYNTHETIC_PROCESS
Species: Mus musculus
Database: MSigDB 2026.2.Mm, GO biological process
Description: steroid biosynthetic process
Exact source: GO:0006694

Members (181):
Ces1f, Sdr42e2, Npc1l1, Apob, Mapk1, Apoe, Star, Rest, Cyp11b1, Stard4, Dgkq, Dkkl1, Egr1, Hsd3b5, Akr1c21, Igfbp7, Rdh19, Akt1, Rdh16, Idi2, Srd5a2, Ppargc1a, Fgfr4, Atp1a1, Cyp19a1,
Paqr3, Abcg4, Fancd2os, Bglap, Dab2, Dapl1, Srebf1, Dhrs11, Ddx20, Msmo1, Lss, Malrd1, Qki, Mbtps2, Igf2, Sirt1, Npy1r, Erlin2, Pde8b, Por, Cga, Gh, Ifng, Srebf2, Rdh9,
Hsd3b1, Dhcr7, Pomc, Ebp, Ces1g, Fdxr, Akr1c18, Tm7sf2, Il1a, Creb1, Snai1, Bglap2, Igf1, Hsd3b4, Stard3, Apoa1, Scap, Abcg1, Idi1, Hmgcs1, Chlsn, Wnt4, Acat2, Cacna1h, Hsd3b7,
Ch25h, Pex2, Fgf15, Hsd3b2, Igf1r, Dkk3, Hsd3b3, Insig2, Arv1, G6pd2, Scp2, Faxdc2, Crh, Tnf, Gpr146, Adora2b, Mc2r, Gfi1, Cyp27b1, Dhcr24, Prkg1, Mvd, Cyp7a1, Insig1, Rdh16f2,
Rdh8, Srd5a1, Hsd3b6, Ces1e, Ces1a, Ggcx, Gprc6a, Tspo, Nsdhl, G6pdx, Sf1, Asah1, Dhh, Sqle, Nr3c1, H6pd, Fdft1, Hsd17b1, Inhba, Cyp17a1, Cyp24a1, Bmpr1b, Pmvk, Lep, Nr5a2,
Kpnb1, Hsd17b12, Cftr, Clcn2, Cyp3a13, Cyp27a1, Fgf1, Akr1c20, Bmp5, Nr0b1, Hrh1, Hmgcr, Hsd17b8, Snai2, Hsd17b3, Lipa, Gnai1, Erlin1, Cmtm2a, Sdr42e1, Cyp11b2, Fshb, Marchf6, Mbtps1, Lbr,
Cyp11a1, Prkaca, Hsdl1, Lhcgr, Hsd17b6, Cyp21a1, Nr1d1, Mvk, Hsd3b9, Hsd17b7, Hsd17b2, Cyp2r1, Scarb1, Aqp8, Bmp2, Lpcat3, Akr1c6, Cyp51, Fdps, Sc5d, Nfkb1, Rdh1, Akr1c14, Bmp6, Med1,
Armc5, Prox1, Hsd11b1, Gm2044, Pck1, Sec14l2
